Organism: Homo sapiens
Source: miEAA, NPInter mature

microRNAs (35):
- hsa-miR-1200
- hsa-miR-1278
- hsa-miR-1294
- hsa-miR-130b-3p
- hsa-miR-142-3p
- hsa-miR-155-3p
- hsa-miR-214-3p
- hsa-miR-219a-1-3p
- hsa-miR-221-3p
- hsa-miR-25-3p
- hsa-miR-27b-3p
- hsa-miR-30e-3p
- hsa-miR-3124-5p
- hsa-miR-3130-3p
- hsa-miR-3132
- hsa-miR-3157-5p
- hsa-miR-323b-3p
- hsa-miR-325
- hsa-miR-3529-5p
- hsa-miR-376c-3p
- hsa-miR-377-3p
- hsa-miR-379-3p
- hsa-miR-380-3p
- hsa-miR-432-3p
- hsa-miR-449b-3p
- hsa-miR-455-3p
- hsa-miR-500a-3p
- hsa-miR-548k
- hsa-miR-548n
- hsa-miR-556-3p
- hsa-miR-563
- hsa-miR-646
- hsa-miR-668-3p
- hsa-miR-892a
- hsa-miR-942-5p

microRNA set: PSMB5
